Organism: Homo sapiens
Source: ChEA3, Enrichr query co-occurrence library
Content: the 300 genes that most often appear with the factor in gene lists submitted for enrichment analysis

Co-occurring genes (298):
CDH19, CXCL10, EGR1, TINAGL1, SLC27A2, SLITRK2, HOOK2, DLEC1, VSIG2, LPAR1, CADPS2, KCNH4, LGALS12, PAEP, CYP21A2, TMEM47, ZIC3, FOS, ETV4, SALL1, GDF15, NCOA3, SERPINB8, S100G, NR0B1,
PTP4A3, LOXL2, DCC, CCN2, CPA4, FMR1NB, AURKB, EPCAM, CACNA1A, LHFPL3, ELAVL2, FGFR1, AKR1B1, PIPOX, OTX2, PTGS2, USP51, LGALSL, GBX2, PXDN, CXXC1, CREB5, MLF2, MT2A, CCDC160,
IGFBP3, C1QTNF1, CDKN1A, FN1, SLC7A11, IGSF1, SOX3, KCNMB3, SLC6A2, LIN28B, GTPBP4, KLF4, NPTX2, FOSB, FANCA, PDPK1, LRP2, MRTFA, DAB1, BHLHE40, CALB2, CCL2, PLXNA1, CD200R1, POU3F4,
GLDC, MYBL2, MME, SGK3, AGTR1, CHEK2, PGR, EOMES, PDZD4, SLC7A3, SOX9, RSAD2, INA, DDR2, LHX8, HOOK1, TAC1, SLC6A1, MMP25, GPX3, OSER1, CDH18, BMP2, NELL2, IGFBP2,
MSC, BDNF, LIN28A, TGFBR3, AASS, VAT1L, SLC16A2, KLF8, MCF2, TMEM35A, POPDC1, EGR2, SP8, CFAP47, EYA1, ATF3, FUT9, MOCOS, CD36, SOX1, DGKK, USP26, IER3, C3, VRTN,
PLPPR3, EPHA2, LRP1B, CHD6, NR5A1, CA2, CCN1, TBX3, ZBTB16, FOXR1, CHRDL1, LPAR4, PRDM1, IGF2BP1, KLF5, IFIT1, NR4A1, DNER, RASGRP1, ID1, PKIA, LEF1, COX7B2, PDE1C, SORBS2,
GABRA3, IRS4, ADGRG2, MID1, IRF1, FOXC1, CELSR1, ALDH1A1, ZDBF2, ANO3, MEIS2, INSM1, SORCS2, KIT, IL6, GDF3, DPYSL2, RRAGB, EGFR, SPIC, MAFB, EPHA7, FZD9, TAFA1, KCND2,
MEST, TENM1, ZFP42, TBX20, XK, LONRF3, UBA2, MYB, SOCS2, DCN, LUM, TENM2, EPAS1, POLR2D, IFIT3, FSTL5, KIRREL2, GPM6A, TRPC5, REPS2, MAGEA10, ETV1, SOX11, EDN1, MYC,
GRIK1, GPNMB, RGS18, NMNAT2, DUSP29, PRRG4, FLRT3, S100A8, RASEF, DHRS3, GABRB1, GABRG1, DLX5, KLF2, PCDH11X, TBX22, ARHGEF7, PMEL, GRHL2, BTF3P11, NOL3, SOAT2, NRXN1, PMAIP1, COL19A1,
THBS1, SH3GL2, RUNX1T1, TTPA, POU4F2, ICAM1, GPC3, PHEX, GPM6B, CYSLTR1, DCX, NEUROD4, SOWAHA, YBX2, ELOVL2, DACH1, EBF2, ZIC5, ZIC2, IL33, FOXF1, SPHKAP, FMO4, RGS4, MMP9,
PLPP3, SEMA3E, TAFA4, A2M, NANOG, NLRP10, MKI67, CNTN5, SYTL5, GPR101, PWWP3B, E2F7, UPP1, HAVCR1, ID2, SPOCK1, WNT5A, GHR, SNAI2, NOL4, MAEL, SOX2, GBP2, CDA, SLIT2,
DMTF1, CCND2, PKN1, TEX15, AADAT, RAB34, ZIC1, TSPAN7, DACH2, CAPN6, MAP3K15, RAB39B, EDA2R, LUZP4, ICOSLG, TSPAN8, SPZ1, FST, NEFL, BASP1, MPPED1, HSPA1A, SYT4

Transcription factor: FOXR2 (forkhead box R2)
